oral clefting
Homo sapiens, Harmonizome dataset GAD Gene-Disease Associations

The presence of a cleft in the oral cavity, the two main types of which are cleft lip and cleft palate. In cleft lip, there is the congenital failure of the maxillary and median nasal processes to fuse, forming a groove or fissure in the lip. In cleft palate, there is a congenital failure of the palate to fuse properly, forming a grooved depression or fissure in the roof of the mouth. Clefts of the lip and palate can occur individually or together. It is preferable to code each defect separately. (Human Phenotype Ontology, HP_0000202)

Set type: disease
Association: gene-disease associations curated from genetic association studies
Measurement: genetic association by data aggregation from genome-wide association and other genetic association studies

Genes (1):
- GSTM1 (glutathione S-transferase mu 1)
